# axonemal microtubule (GO:0005879)

Organism: Mus musculus
Source: miEAA, GO Annotations indirect mature

microRNAs (4):
- mmu-miR-1194
- mmu-miR-340-5p
- mmu-miR-425-5p
- mmu-miR-9-5p
